Organism: Homo sapiens
Source: Harmonizome dataset DisGeNET Gene-Disease Associations
Set type: disease
Association: gene-disease associations curated from genetic association studies
Measurement: genetic association by data aggregation from genome-wide association and other genetic association studies

Genes (237):
WASHC5, NEK2, OTX2, DLL1, HDAC8, CNGA1, ZNF408, LARGE1, KIZ, ROM1, FSCN2, EYS, IFT27, B3GALNT2, CLIP2, PDE6G, ARL2BP, RP9, TBX3, CA4, PRCD, FREM2, UBA1, BAZ1B, ROR2,
PRPF3, PRPH2, TBC1D20, TTC8, DAG1, RPE65, SHH, ORC4, DNAJC19, ANK1, MERTK, SUZ12, DVL3, SAG, XRCC4, GRIP1, SLC7A14, BEST1, SOX3, ARHGEF18, MNX1, KMT2A, FAM161A, PRPF4, FOXH1,
PNPLA6, GPR161, MAK, SDCCAG8, UBR1, KLHL7, PRPF6, PDE6A, SC5D, POLR1C, HOXD13, FGFR1, ZIC2, B3GNT1, PRRX1, WNT7A, PRPF8, PROKR2, BBS7, BBS5, NRL, WDR35, LHX4, REEP6, CUL4B,
TP63, AHI1, TBL2, SMCHD1, BBS2, CCDC22, GPC4, CDC6, SPATA7, GPC3, ZNF513, COL4A1, POMGNT1, SMC1A, TWIST2, ARNT2, ARL3, DIS3L2, ELN, GTF2I, RP2, CERKL, LIMK1, TUB, SUFU,
FKTN, ATRX, TRIM32, ABCA4, CDT1, HESX1, IMPG2, RGR, SRD5A2, MKS1, HGSNAT, WDPCP, SKI, RXYLT1, KMT2D, CRIPTO, FZD2, EHMT1, IFT88, WT1, SIX3, RHO, SOX9, LZTFL1, PDE6B,
YWHAE, AGBL5, PAFAH1B1, KCNAB2, DISP1, DHDDS, WNT5A, POMT1, DVL1, MKKS, OFD1, LRAT, NPHP1, ARL6, TSPYL1, NIPBL, IDH3B, DYNC2H1, DYNC2I2, NSD1, NR5A1, ISL1, ORC6, CEP290, POMGNT2,
SCAPER, RAB18, DACT1, IFT140, RAB3GAP1, TGIF1, POMK, CRX, SNRNP200, SMC3, TBCE, FRAS1, BBS1, MBD5, DHCR7, RLBP1, GABRD, CRPPA, BBS4, TCOF1, TULP1, RAB3GAP2, ROBO1, BBIP1, USH2A,
PRPF31, ARX, KDM6A, GUCA1B, IMPDH1, PTCH1, CRB1, WDR11, BBS10, RBP3, SRCAP, TOPORS, CFAP418, SOX2, EZH2, RP1, LIG4, GHR, IFT80, GMNN, PRDM16, RERE, PROM1, ORC1, IDH3A,
POMT2, RFC2, FGF8, CDHR1, GAS1, SRY, FKRP, CLRN1, DYNC2I1, DHX38, SETD5, RAP1A, RAP1B, EED, IFT172, PHF6, CNGB1, KIAA1549, SALL1, SEMA4A, BBS12, NODAL, RPGR, RAD21, CDON,
MYH3, BBS9, GLI2, RDH12, NXN, GTF2IRD1, NR2E3, PCARE, POLR1D, CDC45, AHR, CHRNG

Gene set: Congenital Hypoplasia Of Penis
Link: https://www.disgenet.org/browser/0/1/0/C0266435
